VPS25 (Homo sapiens): relations recorded in MSigDB transcription factor motif sets

VPS25 has its expression controlled by ETS2; ETV7; GTF3A; JUN; MAZ.